GO term: cellular response to cGMP
Species: Bos taurus
Database: Gene Ontology annotations
Description: Any process that results in a change in state or activity of a cell (in terms of movement, secretion, enzyme production, gene expression, etc.) as a result of a cGMP (cyclic GMP, guanosine 3',5'-cyclophosphate) stimulus.
Identifier: GO:0071321
Synonyms: cellular response to 3',5' cGMP; cellular response to 3',5'-cGMP; cellular response to cyclic GMP; cellular response to guanosine 3',5'-cyclophosphate
Parent terms: is a response to cGMP; is a cellular response to nitrogen compound; is a cellular response to oxygen-containing compound
Aspect: biological process
Evidence codes: IEA electronic annotation; ISS sequence or structural similarity

Genes annotated directly (5):
- PDE3A (phosphodiesterase 3A): involved in, IEA
- PDE2A (phosphodiesterase 2A): involved in, ISS
- RAPGEF2 (Rap guanine nucleotide exchange factor 2): involved in, ISS
- HCN2 (hyperpolarization activated cyclic nucleotide gated potassium and sodium channel 2): involved in, IEA
- HCN4 (hyperpolarization activated cyclic nucleotide gated potassium channel 4): involved in, IEA
